Set: fgfr3
Species: Homo sapiens
Database: Harmonizome dataset GeneRIF Biological Term Annotations
Description: fibroblast growth factor receptor 3. This gene encodes a member of the fibroblast growth factor receptor (FGFR) family, with its amino acid sequence being highly conserved between members and among divergent species. FGFR family members differ from one another in their ligand affinities and tissue distribution. A full-length representative protein would consist of an extracellular region, composed of three immunoglobulin-like domains, a single hydrophobic membrane-spanning segment and a cytoplasmic tyrosine kinase domain. The extracellular portion of the protein interacts with fibroblast growth factors, setting in motion a cascade of downstream signals, ultimately influencing mitogenesis and differentiation. This particular family member binds acidic and basic fibroblast growth hormone and plays a role in bone development and maintenance. Mutations in this gene lead to craniosynostosis and multiple types of skeletal dysplasia. Three alternatively spliced transcript variants that encode different protein isoforms have been described. [provided by RefSeq, Jul 2009] (NCBI Entrez Gene Database, 2261)
Set type: biological term
Association: gene-biological term associations from literature-supported statements describing functions of genes
Measurement: association by literature curation

Genes (56):
AKT1, ALK, APEX1, ARID1A, BRAF, CBX4, CCL3, CCND1, DNMT3B, EGFR, ETV6, FGF2, FGF3, FGFR1, FGFR2, FGFR3, FGFR4, FOXN1, HIF1A, HRAS, IGF2, KRAS, KRT20, LETM1, LMAN1,
MAPK1, MAPK3, MDM2, MIR100, MIR99A, MUC1, MYBL2, MYC, NSD2, PIK3CA, PIK3R1, PIK3R2, PLCG1, SCD, SDC4, SHOX, SNRPE, SOCS1, SOCS3, SPRY2, SPRY4, STAT1, STAT5B, TACC1, TACC3,
TCF7L2, TP53, TP63, TP73, TWIST1, YWHAB
